Organism: Sus scrofa
Source: Gene Ontology annotations
Aspect: molecular function
Evidence codes: IBA biological aspect of ancestor; IEA electronic annotation; ISS sequence or structural similarity

Genes annotated directly (4):
- MTARC1 (mitochondrial amidoxime reducing component 1): enables, IEA
- MB (myoglobin): enables, ISS; IBA
- SUOX (sulfite oxidase): enables, IEA
- NGB (neuroglobin): enables, ISS; IEA

Further genes annotated to more specific terms (3):
- CBS (cystathionine beta-synthase)
- CYB5B (cytochrome b5 type B)
- CYB5R3

GO term: nitrite reductase activity
Catalysis of the reaction: nitrite + acceptor = product(s) of nitrate reduction + reduced acceptor.
Identifier: GO:0098809
Parent terms: is a oxidoreductase activity, acting on other nitrogenous compounds as donors
Child terms with annotated genes: nitrite reductase (NO-forming) activity (4)
